Organism: Homo sapiens
Source: Enrichr library Rare Diseases GeneRIF ARCHS4 Predictions
Set type: genes associated with a disease
Resource: https://www.ncbi.nlm.nih.gov/gene/about-generif

Genes (200):
CIAO2B SNRNP25 ADRM1 DNPH1 NDUFV2 ALDH4A1 NME1 HADHB TST PPIF FTL ACSM5 CMBL MRPL41 GSTO1 RNASEK TIMM13 ATP5F1C DCXR APOC1 ATP5MF GLA ACY1 SDHB TUFM
SIVA1 ADI1 MRPS24 TMEM205 NAXE NHP2 SSNA1 ATP6V0E1 AURKAIP1 YIF1A GPX1 STRA13 ISOC2 HAO1 COA4 FCGRT PCBD1 SULT2A1 NINJ1 UQCR10 UQCR11 ECH1 PRDX1 HSD17B6 MRPL20
NDUFV1 UQCRFS1 NDUFA13 COX5A NDUFAB1 NDUFB6 BANF1 APRT SLC25A5 PARK7 PC SDS NDUFS6 NDUFB11 SERF2 BCAP31 ACAA2 SNRPD2 MRPL11 TRMT112 UGT1A4 COX6B1 COQ8A COX5B MRPL34
TALDO1 MRPS34 STBD1 FUOM ALAS1 RAB20 TSPO PSMB3 ATP5PO MRPL21 TECR DDT NDUFB4 BLOC1S1 ATP5PF NDUFB9 PSMB6 CIAO2A UQCRH MRPL28 APOC4-APOC2 ZDHHC12 POLR2E MRPL54 COX4I1
MCRIP2 MRPL51 COX14 MGST2 CTSZ CREG1 CPB2 PSMD8 PEPD ATP5MC1 EIF3K PHB1 NME2 SLC22A1 MICOS10 HPR MRPL12 NDUFB2 SERPINC1 NDUFA2 CHCHD10 ETFA IFI30 NDUFA11 NPC2
NDUFA8 PSMB1 AP2S1 TOMM5 PSMB7 LDHD UQCRC1 HIGD2A HSD17B10 SHMT1 MIF NOP10 BLVRB CHCHD2 ACP2 KNG1 AGXT SDHD BAAT SNRPC OTC ATP6V0B MPC2 ANAPC11 NR1H3
COX8A TOMM6 ECHS1 LAMTOR4 SLC25A11 CYC1 MRPL14 NDUFS5 CYB5A EDF1 ACAT1 PNKD GPX4 LSM3 DAD1 OSGIN1 ESRRA PRELID1 HTATIP2 PHYH ASL ATP6V1F SF3B5 NDUFA1 MDH2
EIF6 TOM1 MRPL24 GRN SOD1 RILP MRPS15 COX6A1 UQCRQ GAMT NDUFS8 FAH OAZ1 ACO2 PHPT1 CISD3 SPR POLR2L NDUFB10 TMEM147 AGPAT2 PSMA7 TXN MGST3 ELOB

Set: Trihydroxycholestanoylcoa oxidase isolated deficiency
